Organism: Xenopus laevis
Source: Alliance of Genome Resources disease annotations
Evidence codes: IEA electronic annotation

Associated genes (1):
- mbl2.L (mannose binding lectin 2 L homeolog): marker via orthology, IEA based on MBL2 (Hsa)

Disease: coccidioidomycosis
A primary systemic mycosis that results in systemic fungal infection, has material basis in Coccidioides immitis, transmitted by airborne spores and has symptom conjunctivitis, has symptom arthritis, has symptom chest pain and results in formation of skin nodules.
Identifier: DOID:13450
Synonyms: Coccidioides immitis Infection; Coccidioides immitis infections; Coccidioidomycoses; primary extrapulmonary coccidioidomycosis; San Joaquin Valley Fever; Valley Fever
Parent terms: is a primary systemic mycosis
